palate
Danio rerio, FishEnrichr library Phenotype GeneRIF

Set type: genes linked to the term through PubMed papers that mention both

Genes (9):
gpc4, wls, irf6, frzb, dcaf7, grhl3, cnbpb, wnt9a, wnt5b
